GO term: Cyc8(Ssn6)-Tup1 general repressor complex
Species: Aspergillus nidulans FGSC A4
Database: Gene Ontology annotations
Description: A corepressor complex containing the WD-repeat protein Tup1p (S. cerevisiae) and Tup11/Tup12 (fission yeast) and the TPR repeat protein Cyc8p (S. cerevisiae) ssn6 (fission yeast) that is recruited to target genes by DNA-bound repressor proteins preferentially at regions where histones are deacetylated by the Clr6 class I HDAC, and recruits the SWI/SNF and SAGA complexes to promoters.
Identifier: GO:0160051
Synonyms: Tup11/Tup12 repressor complex
Parent terms: is a RNA polymerase II transcription repressor complex
Aspect: cellular component
Evidence codes: IEA electronic annotation

Genes annotated directly (1):
- rcoA (protein rcoA): part of, IEA
